# peripheral nervous system disease

Organism: Mus musculus
Source: Alliance of Genome Resources disease annotations
Further genes annotated only to more specific terms: 1518
Evidence codes: IEA electronic annotation

A nervous system disease that affects the peripheral nervous system.

Associated genes (81):
- Ltc4s (leukotriene C4 synthase): marker via orthology, IEA based on Ltc4s (Rno)
- Pde4d (phosphodiesterase 4D, cAMP specific): marker via orthology, IEA based on Pde4d (Rno)
- Ctss (cathepsin S): implicated via orthology, IEA based on Ctss (Rno)
- Nos1 (nitric oxide synthase 1, neuronal): implicated via orthology, IEA based on Nos1 (Rno)
- Tlr3 (toll-like receptor 3): marker via orthology, IEA based on Tlr3 (Rno)
- Hsp90aa1 (heat shock protein 90, alpha (cytosolic), class A member 1): marker via orthology, IEA based on Hsp90aa1 (Rno)
- Nfatc4 (nuclear factor of activated T cells, cytoplasmic, calcineurin dependent 4): marker via orthology, IEA based on Nfatc4 (Rno)
- Myh14 (myosin, heavy polypeptide 14): implicated via orthology, IEA based on MYH14 (Hsa)
- Reg3b (regenerating islet-derived 3 beta): marker via orthology, IEA based on Reg3b (Rno)
- Plau (plasminogen activator, urokinase): marker via orthology, IEA based on Plau (Rno)
- Ctsz (cathepsin Z): marker via orthology, IEA based on Ctsz (Rno)
- Polg (polymerase (DNA directed), gamma): implicated via orthology, IEA based on MIP1 (Sce)
- Bdnf (brain derived neurotrophic factor): marker via orthology, IEA based on Bdnf (Rno)
- Irf5 (interferon regulatory factor 5): marker via orthology, IEA based on Irf5 (Rno)
- Trpa1 (transient receptor potential cation channel, subfamily A, member 1): marker via orthology, IEA based on Trpa1 (Rno)
- Tnf (tumor necrosis factor): marker via orthology, IEA based on Tnf (Rno)
- Ptgs2 (prostaglandin-endoperoxide synthase 2): marker via orthology, IEA based on PTGS2 (Hsa), Ptgs2 (Rno)
- Socs1 (suppressor of cytokine signaling 1): marker via orthology, IEA based on Socs1 (Rno)
- Cbl (Cbl proto-oncogene): marker via orthology, IEA based on Cbl (Rno)
- Il18 (interleukin 18): marker via orthology, IEA based on Il18 (Rno)
- Dusp1 (dual specificity phosphatase 1): marker via orthology, IEA based on DUSP1 (Hsa)
- Chl1 (cell adhesion molecule L1-like): implicated via orthology, IEA based on Chl1 (Rno)
- Ttr (transthyretin): implicated via orthology, IEA based on TTR (Hsa)
- Gh (growth hormone): implicated via orthology, IEA based on GH1 (Hsa)
- mt-Nd1 (NADH dehydrogenase 1, mitochondrial): implicated via orthology, IEA based on MT-ND1 (Hsa)
- Il10ra (interleukin 10 receptor, alpha): implicated via orthology, IEA based on Il10ra (Rno)
- Mmp7 (matrix metallopeptidase 7): marker via orthology, IEA based on Mmp7 (Rno)
- Pde4b (phosphodiesterase 4B, cAMP specific): implicated via orthology, IEA based on Pde4b (Rno)
- Src (src proto-oncogene, non-receptor tyrosine kinase): marker via orthology, IEA based on Src (Rno)
- Gch1 (GTP cyclohydrolase 1): implicated via orthology, IEA based on Gch1 (Rno)
- Hspa5 (heat shock protein family A (Hsp70) member 5): marker via orthology, IEA based on Hspa5 (Rno)
- Foxp3 (forkhead box P3): marker via orthology, IEA based on Foxp3 (Rno)
- Erbb2 (erb-b2 receptor tyrosine kinase 2): implicated via orthology, IEA based on Erbb2 (Rno)
- Adra2a (adrenergic receptor, alpha 2a): marker via orthology, IEA based on Adra2a (Rno)
- Il6 (interleukin 6): marker via orthology, IEA based on Il6 (Rno)
- Serpinf1 (serine (or cysteine) peptidase inhibitor, clade F, member 1): marker via orthology, IEA based on Serpinf1 (Rno)
- Gstp1 (glutathione S-transferase, pi 1): implicated via orthology, IEA based on GSTP1 (Hsa)
- Gstp3 (glutathione S-transferase pi 3): implicated via orthology, IEA based on GSTP1 (Hsa)
- Ngfr (nerve growth factor receptor (TNFR superfamily, member 16)): marker via orthology, IEA based on Ngfr (Rno)
- P2ry12 (purinergic receptor P2Y, G-protein coupled 12): implicated via orthology, IEA based on P2ry12 (Rno)
- Cblb (Cbl proto-oncogene b): marker via orthology, IEA based on Cblb (Rno)
- Ngf (nerve growth factor): implicated via orthology, IEA based on NGF (Hsa), Ngf (Rno) | marker via orthology, IEA based on Ngf (Rno)
- Capn2 (calpain 2): marker via orthology, IEA based on Capn2 (Rno)
- Apoa4 (apolipoprotein A-IV): marker via orthology, IEA based on Apoa4 (Rno)
- Pomc (pro-opiomelanocortin-alpha): implicated via orthology, IEA based on Pomc (Rno)
- Tlr4 (toll-like receptor 4): marker via orthology, IEA based on Tlr4 (Rno)
- Kdr (kinase insert domain protein receptor): marker via orthology, IEA based on Kdr (Rno)
- Ank3 (ankyrin 3, epithelial): marker via orthology, IEA based on Ank3 (Rno)
- Gstt1 (glutathione S-transferase, theta 1): implicated via orthology, IEA based on GSTT1 (Hsa)
- Il10 (interleukin 10): implicated via orthology, IEA based on IL10 (Hsa), Il10 (Rno)
- Tgfb1 (transforming growth factor, beta 1): marker via orthology, IEA based on Tgfb1 (Rno)
- Htr7 (5-hydroxytryptamine (serotonin) receptor 7): marker via orthology, IEA based on Htr7 (Rno)
- Hhip (Hedgehog-interacting protein): marker via orthology, IEA based on Hhip (Rno)
- Ephb2 (Eph receptor B2): marker via orthology, IEA based on Ephb2 (Rno)
- Cfl1 (cofilin 1, non-muscle): marker via orthology, IEA based on Cfl1 (Rno)
- Drd2 (dopamine receptor D2): marker via orthology, IEA based on Drd2 (Rno)
- Mmp3 (matrix metallopeptidase 3): marker via orthology, IEA based on Mmp3 (Rno)
- Chrna5 (cholinergic receptor, nicotinic, alpha polypeptide 5): marker via orthology, IEA based on Chrna5 (Rno)
- Il6ra (interleukin 6 receptor, alpha): marker via orthology, IEA based on Il6r (Rno)
- Ptgs1 (prostaglandin-endoperoxide synthase 1): marker via orthology, IEA based on Ptgs1 (Rno)
- Sptbn4 (spectrin beta, non-erythrocytic 4): implicated via orthology, IEA based on SPTBN4 (Hsa)
- Il1b (interleukin 1 beta): implicated via orthology, IEA based on Il1b (Rno)
- Runx2 (runt related transcription factor 2): marker via orthology, IEA based on Runx2 (Rno)
- Dag1 (dystroglycan 1): marker via orthology, IEA based on Dag1 (Rno)
- Nts (neurotensin): marker via orthology, IEA based on Nts (Rno)
- Artn (artemin): implicated via orthology, IEA based on Artn (Rno)
- P2rx4 (purinergic receptor P2X, ligand-gated ion channel 4): marker via orthology, IEA based on P2rx4 (Rno)
- Kcnb1 (potassium voltage gated channel, Shab-related subfamily, member 1): marker via orthology, IEA based on Kcnb1 (Rno)
- Ccl2 (C-C motif chemokine ligand 2): marker via orthology, IEA based on Ccl2 (Rno)
- Apoe (apolipoprotein E): implicated via orthology, IEA based on APOE (Hsa) | marker via orthology, IEA based on Apoe (Rno)
- Adra2c (adrenergic receptor, alpha 2c): marker via orthology, IEA based on Adra2c (Rno)
- Grk2 (G protein-coupled receptor kinase 2): marker via orthology, IEA based on Grk2 (Rno)
- L1cam (L1 cell adhesion molecule): implicated via orthology, IEA based on L1cam (Rno)
- Drd1 (dopamine receptor D1): marker via orthology, IEA based on Drd1 (Rno)
- Aqp9 (aquaporin 9): implicated via orthology, IEA based on Aqp9 (Rno)
- Nfatc1 (nuclear factor of activated T cells, cytoplasmic, calcineurin dependent 1): marker via orthology, IEA based on Nfatc1 (Rno)
- Pde4a (phosphodiesterase 4A, cAMP specific): marker via orthology, IEA based on Pde4a (Rno)
- Shh (sonic hedgehog signaling molecule): marker via orthology, IEA based on Shh (Rno)
- Procr (protein C receptor, endothelial): marker via orthology, IEA based on Procr (Rno)
- Gstp2 (glutathione S-transferase, pi 2): implicated via orthology, IEA based on GSTP1 (Hsa)
- Ntrk2 (neurotrophic tyrosine kinase, receptor, type 2): marker via orthology, IEA based on Ntrk2 (Rno)

Identifier: DOID:574
Synonyms: peripheral nerve disease; peripheral nerve diseases; peripheral nervous system diseases; Peripheral Nervous System Disorders; PNS (peripheral nervous system) diseases; PNS Disease
Parent terms: is a nervous system disease
Child terms with annotated genes: autoimmune disease of peripheral nervous system (58); mitochondrial DNA depletion syndrome 6 (4); Harel-Yoon syndrome (1); leprosy (19); autonomic nervous system disease (38); mononeuropathy (142); peripheral nervous system neoplasm (67); polyneuropathy (61); neuritis (171); radiculopathy (3); nerve compression syndrome (4); neuropathy (1479); Inherited Peripheral Neuropathy (1); Amyloid Neuropathies (5); Congenital Pain Insensitivity (6); diabetic neuropathy (67)
